Organism: Arabidopsis thaliana
Source: Gene Ontology annotations
Aspect: biological process
Evidence codes: IBA biological aspect of ancestor; IDA direct assay; IEA electronic annotation; IGI genetic interaction; TAS traceable author statement

Genes annotated directly (9):
- AT1G64190 (6-phosphogluconate dehydrogenase family protein): acts upstream of or within, IGI with AT3G02360 PMID:26941195 | involved in, IBA
- AT5G41670 (6-phosphogluconate dehydrogenase family protein): acts upstream of or within, IGI with AT3G02360 PMID:26941195 | involved in, IBA
- G6PD1 (glucose-6-phosphate dehydrogenase 1): acts upstream of or within, IDA PMID:15634201 | involved in, IBA; IEA
- G6PD2 (glucose-6-phosphate dehydrogenase 2): acts upstream of or within, IDA PMID:15634201 | involved in, IBA; IEA
- G6PD3 (glucose-6-phosphate dehydrogenase 3): acts upstream of or within, IDA PMID:15634201 | involved in, IBA; IEA
- G6PD4 (glucose-6-phosphate dehydrogenase 4): involved in, IEA
- G6PD5 (glucose-6-phosphate dehydrogenase 5): acts upstream of or within, IDA PMID:15634201 | involved in, IBA; IEA
- G6PD6 (glucose-6-phosphate dehydrogenase 6): acts upstream of or within, IDA PMID:15634201 | involved in, IBA; IEA
- NADP-ME2 (NADP-malic enzyme 2): acts upstream of or within, TAS PMID:16113210

Genes annotated directly: involved in, IBA (6):
AT3G02360 EMB2024 PGL1 PGL2 PGL4 PGL5

GO term: pentose-phosphate shunt, oxidative branch
The branch of the pentose-phosphate shunt which involves the oxidation of glucose 6-P and produces ribulose 5-P, reduced NADP+ and carbon dioxide (CO2).
Identifier: GO:0009051
Synonyms: oxidative branch, pentose pathway; oxidative pentose phosphate pathway; pentose phosphate pathway, oxidative branch; pentose phosphate shunt, oxidative branch; pentose-phosphate pathway, oxidative branch
Parent terms: is a NADPH regeneration; is a carbohydrate derivative metabolic process; part of pentose-phosphate shunt
